Compound: PD227262
Species: Homo sapiens
Database: Probes & Drugs

Targets (8):
- FTL (ferritin light chain): biochemical pActivity 4.78
- GAA (alpha glucosidase): biochemical pActivity 5.1
- GBA1 (glucosylceramidase beta 1): biochemical pActivity 5.29
- KMT2A (lysine methyltransferase 2A): biochemical pActivity 4.55
- MAPT (microtubule associated protein tau): biochemical pActivity 4.75
- MEN1 (menin 1): biochemical pActivity 4.55
- POLB (DNA polymerase beta): biochemical pActivity 4.05
- SMPD1 (sphingomyelin phosphodiesterase 1): biochemical pActivity 4.7
